# cardiac cell fate specification

Organism: Danio rerio
Source: FishEnrichr library Phenotype GeneRIF
Set type: genes linked to the term through PubMed papers that mention both

Genes (15):
- fgf1a (fibroblast growth factor 1a)
- kdm6ba (lysine demethylase 6Ba)
- gata5 (GATA binding protein 5)
- etsrp (ETS1-related protein)
- eng (endoglin)
- kdm6bb (lysine demethylase 6B b)
- cdx4 (caudal type homeobox 4)
- sox10 (SRY-box transcription factor 10)
- chd7 (chromodomain helicase DNA binding protein 7)
- prdm1a (PR domain containing 1a, with ZNF domain)
- jdp2b (Jun dimerization protein 2b)
- wnt8a (wingless-type MMTV integration site family, member 8a)
- gata6 (GATA binding protein 6)
- npas4l (neuronal PAS domain protein 4 like)
- tmem88a (transmembrane protein 88 a)
